Organism: Homo sapiens
Source: Harmonizome dataset DisGeNET Gene-Disease Associations
Set type: disease
Association: gene-disease associations curated from genetic association studies
Measurement: genetic association by data aggregation from genome-wide association and other genetic association studies

Genes (138):
- ADNP (activity dependent neuroprotector homeobox)
- AFG2A (AAA ATPase AFG2A)
- ANKRD11 (ankyrin repeat domain 11)
- AP3D1 (adaptor related protein complex 3 subunit delta 1)
- APH1A (aph-1A gamma-secretase subunit)
- ARCN1 (archain 1 coat protein complex I subunit delta)
- ARHGEF2 (Rho/Rac guanine nucleotide exchange factor 2)
- ARID1B (AT-rich interaction domain 1B)
- ARSG (arylsulfatase G)
- ART1 (ADP-ribosyltransferase 1)
- ATR (ATR checkpoint kinase)
- AUTS2 (activator of transcription and developmental regulator AUTS2)
- BBS1 (Bardet-Biedl syndrome 1)
- BLOC1S3 (biogenesis of lysosomal organelles complex 1 subunit 3)
- BRCA1 (BRCA1 DNA repair associated)
- BRCA2 (BRCA2 DNA repair associated)
- BRIP1 (BRCA1 interacting DNA helicase 1)
- C1QBP (complement C1q binding protein)
- CACNA1F (calcium voltage-gated channel subunit alpha1 F)
- CC2D2A (coiled-coil and C2 domain containing 2A)
- CCDC28B (coiled-coil domain containing 28B)
- CCL1 (C-C motif chemokine ligand 1)
- CCL21 (C-C motif chemokine ligand 21)
- CDK13 (cyclin dependent kinase 13)
- CEP78 (centrosomal protein 78)
- CHD3 (chromodomain helicase DNA binding protein 3)
- CHD4 (chromodomain helicase DNA binding protein 4)
- CHD6 (chromodomain helicase DNA binding protein 6)
- CHMP1A (charged multivesicular body protein 1A)
- CHRDL1 (chordin like 1)
- CLDN16 (claudin 16)
- CLDN19 (claudin 19)
- CLRN1 (clarin 1)
- COL11A1 (collagen type XI alpha 1 chain)
- COL9A1 (collagen type IX alpha 1 chain)
- COL9A2 (collagen type IX alpha 2 chain)
- COL9A3 (collagen type IX alpha 3 chain)
- CREBZF (CREB/ATF bZIP transcription factor)
- CYLD (CYLD lysine 63 deubiquitinase)
- DNAH5 (dynein axonemal heavy chain 5)
- DNAJC21 (DnaJ heat shock protein family (Hsp40) member C21)
- DPYD (dihydropyrimidine dehydrogenase)
- EBF3 (EBF transcription factor 3)
- ECEL1 (endothelin converting enzyme like 1)
- EGFR (epidermal growth factor receptor)
- EMC1 (ER membrane protein complex subunit 1)
- ERCC2 (ERCC excision repair 2, TFIIH core complex helicase subunit)
- ERCC3 (ERCC excision repair 3, TFIIH core complex helicase subunit)
- ERCC4 (ERCC excision repair 4, endonuclease catalytic subunit)
- FANCA (FA complementation group A)
- FANCB (FA complementation group B)
- FANCC (FA complementation group C)
- FANCD2 (FA complementation group D2)
- FANCE (FA complementation group E)
- FANCF (FA complementation group F)
- FANCG (FA complementation group G)
- FANCI (FA complementation group I)
- FANCL (FA complementation group L)
- FANCM (FA complementation group M)
- FBN1 (fibrillin 1)
- FTMT (ferritin mitochondrial)
- GLRB (glycine receptor beta)
- GNAQ (G protein subunit alpha q)
- GPR143 (G protein-coupled receptor 143)
- GRIN2B (glutamate ionotropic receptor NMDA type subunit 2B)
- GTF2E2 (general transcription factor IIE subunit 2)
- GTF2H5 (general transcription factor IIH subunit 5)
- H1-4 (H1.4 linker histone, cluster member)
- H3-3A (H3.3 histone A)
- HARS1 (histidyl-tRNA synthetase 1)
- HERC2 (HECT and RLD domain containing E3 ubiquitin protein ligase 2)
- IFT54 (intraflagellar transport 54)
- IGFBP7 (insulin like growth factor binding protein 7)
- KCNV2 (potassium voltage-gated channel modifier subfamily V member 2)
- KDM5B (lysine demethylase 5B)
- KIDINS220 (kinase D interacting substrate 220)
- LOXL3 (lysyl oxidase like 3)
- LVRN (laeverin)
- MAD2L2 (mitotic arrest deficient 2 like 2)
- MAG (myelin associated glycoprotein)
- MBD5 (methyl-CpG binding domain protein 5)
- MBTPS2 (membrane bound transcription factor peptidase, site 2)
- MECP2 (methyl-CpG binding protein 2)
- MELTF (melanotransferrin)
- MFF (mitochondrial fission factor)
- MPLKIP (M-phase specific PLK1 interacting protein)
- NEUROD2 (neuronal differentiation 2)
- NFIX (nuclear factor I X)
- NIPBL (NIPBL cohesin loading factor)
- NPLOC4 (NPL4 homolog, ubiquitin recognition factor)
- OCA2 (OCA2 melanosomal transmembrane protein)
- P4HTM (prolyl 4-hydroxylase, transmembrane)
- PACS2 (phosphofurin acidic cluster sorting protein 2)
- PALB2 (partner and localizer of BRCA2)
- PCYT1A (phosphate cytidylyltransferase 1A, choline)
- PDGFRA (platelet derived growth factor receptor alpha)
- PHIP (PHIP subunit of CUL4-Ring ligase complex)
- PIEZO2 (piezo type mechanosensitive ion channel component 2)
- PLXNA2 (plexin A2)
- POGZ (pogo transposable element derived with ZNF domain)
- PRMT7 (protein arginine methyltransferase 7)
- PRRX2 (paired related homeobox 2)
- PTPN11 (protein tyrosine phosphatase non-receptor type 11)
- PYCARD (PYD and CARD domain containing)
- RAD51 (RAD51 recombinase)
- RAD51C (RAD51 paralog C)
- RFWD3 (ring finger and WD repeat domain 3)
- RNF113A (ring finger protein 113A)
- SETD5 (SET domain containing 5)
- SFPQ (splicing factor proline and glutamine rich)
- SGSM1 (small G protein signaling modulator 1)
- SLC25A24 (solute carrier family 25 member 24)
- SLC39A8 (solute carrier family 39 member 8)
- SLX4 (SLX4 structure-specific endonuclease subunit)
- SMARCAL1 (SNF2 related chromatin remodeling annealing helicase 1)
- STAR (steroidogenic acute regulatory protein)
- TBCE (tubulin folding cofactor E)
- TCF4 (transcription factor 4)
- TEAD1 (TEA domain transcription factor 1)
- TGFB2 (transforming growth factor beta 2)
- THOP1 (thimet oligopeptidase 1)
- TMTC3 (transmembrane O-mannosyltransferase targeting cadherins 3)
- TNMD (tenomodulin)
- TRIM37 (tripartite motif containing 37)
- TRIM8 (tripartite motif containing 8)
- TUB (TUB bipartite transcription factor)
- TWIST1 (twist family bHLH transcription factor 1)
- TYMS (thymidylate synthetase)
- TYR (tyrosinase)
- UBE2T (ubiquitin conjugating enzyme E2 T)
- UBE3B (ubiquitin protein ligase E3B)
- USP9X (ubiquitin specific peptidase 9 X-linked)
- VARS1 (valyl-tRNA synthetase 1)
- VAX2 (ventral anterior homeobox 2)
- VSX1 (visual system homeobox 1)
- WAC (WW domain containing adaptor with coiled-coil)
- XRCC2 (X-ray repair cross complementing 2)
- ZDHHC24 (zDHHC palmitoyltransferase 24)

Gene set: Astigmatism
Unequal curvature of the refractive surfaces of the eye. Thus a point source of light cannot be brought to a point focus on the retina but is spread over a more or less diffuse area. This results from the radius of curvature in one plane being longer or shorter than the radius at right angles to it. (Dorland, 27th ed). (Experimental Factor Ontology, EFO_0004222)
Link: https://www.disgenet.org/browser/0/1/0/C0004106
